GO term: developmental maturation
Species: Drosophila melanogaster
Database: Gene Ontology annotations
Description: A developmental process, independent of morphogenetic (shape) change, that is required for an anatomical structure, cell or cellular component to attain its fully functional state.
Identifier: GO:0021700
Parent terms: is a developmental process
Child terms with annotated genes: chitin-based cuticle sclerotization (11); synaptic vesicle maturation (4); pigment granule maturation (8); synapse maturation (8); anatomical structure maturation (172)
Aspect: biological process
Evidence codes: IEA electronic annotation

Genes annotated directly (1):
- unc-104 (uncoordinated-104): involved in, IEA

Further genes annotated to more specific terms (202):
qin, Dhc64C, capt, stau, Ge-1, CalpB, armi, spn-E, spz, chic, milt, Ype, IKKepsilon, sktl, ca, Mical, wek, lsn, bai, orb, sqd, Hrb27C, Burs, cac, DCP2,
kat-60L1, Vps25, TSG101, Pat1, drpr, slmb, Egfr, mago, exu, vas, Usp8, Cont, glo, Pka-R1, flw, aub, capu, shrb, brp, bru1, sog, heph, spn-F, Blos3, wbl,
dpp, ced-6, wisp, jvl, CG7483, SMC1, Nrx-IV, enc, Nrg, Vps28, tsu, egh, witty, ATP7, CG8841, CkIIbeta, Pvf3, Rab32, CSN5, CG1407, mon2, Vha13, cnc, Hydr2, lost,
Imp, Syp, Pc, Lis-1, Pvr, DCP1, baz, speck, Khc, aPKC, osk, Ras85D, scrib, grk, Grip75, Ddc, Elp6, e, ple, fusl, Vps4, Pvf2, EcR, Chc, Dcp-1,
Grip128, 14-3-3zeta, Sox14, Pburs, Vps15, Moe, shep, msps, Vps36, l(2)gl, gammaTub37C, sqh, Duox, cni, VhaAC45RP, egl, eff, Rab6, Ca-alpha1D, Fmr1, Pi3K92E, Hrs, Pka-C1, 14-3-3epsilon, g,
cuff, vls, papi, muskelin, btz, mir-184, Tm1, rump, Zyx, loco, swa, smg, SA1, kis, Ca-beta, Uba1, csul, Pi3K59F, Tbcb, mop, psq, SmD3, Lkb1, sll, usp,
ftz-f1, BicD, Sry-delta, Uvrag, vtd, Sac1, plum, Nlg2, tud, SkpA, Stam, rb, p, fs(1)K10, Dronc, Kots, krimp, dlg1, Hr51, stw, ea, Hsp83, Rok, DCTN2-p50, chb,
Dg, nanos, GluRIIA, mfr, asun, spir, sel, CalpA, Vap33, Atg6, cic, tej, HPS4, Drice, Rab11, gus, Rbsn-5, CkIIalpha, Mer, alpha-Spec, par-1, car, ben, tld, mael,
Rim, lic
